Transcription factor: ZNF875 (zinc finger protein 875)
Species: Homo sapiens
Database: ChEA3, ARCHS4 co-expression library
Content: the 300 genes whose expression follows the factor's most closely across public RNA-seq samples

Co-expressed genes (300):
POMGNT1, TAB1, NIFK, RPS12P18, HIC1, FBXO6, FBXO30, RPL31P3, ABI3, ATP5MC2P4, CHD2, FAM221A, ZNF793, ZNF142, NIFKP3, ZBTB8B, TSLIG3C, CA5A, RPL23AP96, TCF23, OLFML2A, RPS8P10, ZNF674, GTF2IRD2, KIF6,
ZNF556, MPV17L, FAM227A, BCAP31P1, ZNF506, ZNF713, STK10, GABRB3, RPL23AP77, RPL36AP21, HCAR1, RPL10P14, ZBTB8A, ZNF396, PLCE1, TLCD2, ZNF829, TCEANC2, MORN3, SPIRE2, SLC26A8, TRIM73, LRRC57, NPFFR1, ZNF891,
ZNF835, SLC35E3, PKD1L2, AP4S1, ZNF382, CEP95, ACBD7, RPS6KA5, C5AR2, CPT1C, IZUMO2, ZNF8, ZNF665, MCF2L2, ZNF850, TMEM266, OLA1P3, ZNF774, HMGB3P10, ACOT11, NMNAT1, ZNF431, IFT22, ZNF70, SLFN13,
KIR3DX1, RPL23AP91, WTIP, RPL27AP, POLR2J3, CCDC122, PGBD4, HERC2P8, ZNF554, RNF222, CATSPERG, BCAS4, HERC2P5, ZNF716, GEMIN6, WDR1, SZRD1, RPL23AP17, LRRC59, FBXO24, FAM120A, HDGF, ZNF26, HSCB, CCDC125,
RNFT2, RAB35, ASB3, RAD23B, CLN3, U2AF2, EFCAB12, GABPB2, PSPN, NMTRS-TGA3-1, IGHD1-1, IGHD1-14, IGHD1-20, IGHD1-26, IGHD1-7, IGHD1OR15-1A, IGHD1OR15-1B, IGHD2-21, IGHD4-11, IGHD4-17, IGHD4-23, IGHD4-4, IGHD4OR15-4A, IGHD4OR15-4B, IGHD5-12,
IGHD5-18, IGHD5-24, IGHD5-5, IGHD5OR15-5A, IGHD5OR15-5B, IGHD6-13, IGHD6-19, IGHD6-25, IGHD6-6, IGHD7-27, IGHVIII-22-2, TRBD1, TRDD1, TRDD2, TRDD3, TRIM60P10Y, ISY1-RAB43, PCDHA4, ELOCP4, TERB1, MRPS17P1, MTND3P3, IGHD3OR15-3A, IGHD3OR15-3B, TOGARAM2,
KRTAP5-14P, TSPY21P, ELOCP13, LRRC74B, OR7D2, PDE4C, YWHAEP2, SLC25A16, TSPY16P, IGHD2OR15-2A, IGHD2OR15-2B, ACTR2, ZNF383, GANAB, VENTX, SLC27A5, CNKSR3, CCNB3P1, LINC02210, HNRNPA1P54, TRMT9B, GLB1L3, LRRD1, MARK1, ELOCP9,
TMEM212, ZNF320, PLA2G4C, EIF4G1, APH1A, LY6G5B, CDY8P, SLC52A1, ATXN7L3, OPHN1, KCNB1, METTL21A, ZNF445, MOGAT3, ZNF785, PXMP4, RDH13, SNAP91, ZNF843, MARVELD3, SLC9A4, RILPL1, MTPN, ZNF490, ADGRD2,
SH2D3A, MTND3P20, PCDHB1, DMC1, CEACAM22P, OPA3, TMEM105, HINFP, NACC1, ZBTB25, PDCD6IPP2, SPATA6L, RPL17P44, ORC4, PAAF1, TRIM72, RPS12P23, PPP5D1P, CFAP69, ASPA, MOGS, ZNF814, TMEM192, NOP9, ZNF419,
ATP1A4, ZNF283, AGO3, PDZD7, KCTD19, MPLKIP, CNR2, RPL23AP15, SEC61A1, TRAF7, WDPCP, PRPF19, XKR9, TLN1, CRX, XPNPEP3, PKM, ASB18, NPHP1, MGAT4B, ESYT3, SLC36A2, HELB, ZNF791, LHFPL5,
STPG1, TMEM213, DAPK2, GYG2P1, INTU, ZNF527, SPRYD4, FLII, SLC25A45, IGKV2D-36, SFXN2, ZNF273, FAM153CP, ZKSCAN3, YBX1, PICALM, HYKK, SSBP2, CENPB, PTGR2, CABP4, USHBP1, LAMP1, HTN1, TFAP4,
LASP1, ZNF486, ODF2L, SNAI3, RPL36AP43, EYS, ARF3, NUGGC, UPF1, IPO7, PCDHGA6, CYSLTR1, MTND4P30, ANKS4B, DAND5, C2CD3, RBM22P2, SDF4, ZNF19, ELOCP10, ELOCP34, DZANK1, HNRNPUL2-BSCL2, KCNG4, ETFBKMT
